GNG3 (Homo sapiens): relations recorded in curated interaction databases

GNG3 interacts with FLNC (IntAct/BioGRID) [PMID 28514442, 33961781]; GNA11 (IntAct/BioGRID) [PMID 28514442, 33961781]; GNA13 (IntAct/BioGRID) [PMID 28514442, 33961781]; GNAI1 (IntAct/BioGRID) [PMID 28514442, 33961781]; GNAI2 (IntAct/BioGRID) [PMID 28514442, 33961781]; GNAI3 (IntAct) [PMID 17353931]; GNAO1 (IntAct/BioGRID) [PMID 28514442, 33961781]; GNAQ (IntAct/BioGRID) [PMID 28514442, 33961781]; GNAS (BioGRID) [PMID 33961781]; GNAT2 (IntAct/BioGRID) [PMID 28514442, 33961781]; GNAZ (IntAct/BioGRID) [PMID 28514442, 33961781]; GNB1 (IntAct/BioGRID/HPRD) [PMID 8636150, 11294873, 12486123, 12782285, 16301321, 19168127 and 2 more]; GNB2 (BioGRID/HPRD) [PMID 8636150, 12486123, 19168127, 19376773]; GNB3 (BioGRID/HPRD) [PMID 7822269, 8636150, 12486123, 19168127]; GNB4 (IntAct/BioGRID/HPRD) [PMID 8636150, 12486123, 12782285, 28514442, 33961781]; GNB5 (BioGRID/HPRD) [PMID 8636150, 12606627]; GNG10 (HPRD) [PMID 12486123]; GNG11 (HPRD) [PMID 12486123]; GNG12 (HPRD) [PMID 12486123]; GNG13 (HPRD) [PMID 12486123]; GNG2 (HPRD) [PMID 12486123]; GNG4 (HPRD) [PMID 12486123]; GNG5 (HPRD) [PMID 12486123]; GNG8 (HPRD) [PMID 12486123]; GNGT1 (HPRD) [PMID 12486123].
GNG3 interacts with GNGT2 (HPRD) [PMID 12486123]; HNRNPH1 (BioGRID) [PMID 26760575]; MAPT (IntAct) [PMID 35063084]; NME2 (HPRD) [PMID 12486123]; NTAQ1 (IntAct/BioGRID) [PMID 32296183]; PDCL (IntAct/BioGRID) [PMID 28514442, 33961781]; PRP4K (IntAct) [PMID 31585087]; PTPN11 (IntAct) [PMID 31585087]; SNAP23 (IntAct) [PMID 26359495]; SS18L2 (IntAct/BioGRID) [PMID 32296183]; TRIM73 (BioGRID) [PMID 32296183]; TRIM74 (IntAct) [PMID 32296183]; TUBA1B (HPRD) [PMID 12486123].
GNG3 is in a complex with GNAI1 (CORUM) [PMID 25733868]; GNAS (CORUM) [PMID 25733868]; GNB1 (CORUM) [PMID 25733868]; GNB2 (CORUM) [PMID 25733868]; GNB3 (CORUM) [PMID 25733868]; GNB4 (CORUM) [PMID 25733868]; GNB5 (CORUM) [PMID 25733868].